Organism: Mus musculus
Source: Enrichr library Allen Brain Atlas
Set type: genes expressed above or below the brain average in a brain structure
Resource: http://www.brain-map.org/

Up-regulated or higher (301):
Abhd10, Acsl4, Actl7b, Adamdec1, Adamtsl5, Agr2, Ahr, Aif1l, Alpk2, Ankrd44, Anln, Antxr2, Ar, Arhgap30, Atf7ip2, Atpsckmt, B3galt4, Bbs5, Bcl10, Bend3, Bhlha9, Bmp8a, Bpifb1, Btn1a1, C19ORF47,
C1ORF158, C1ORF74, C8ORF33, Cacng1, Casp8ap2, Cav1, Ccdc116, Ccnb2, Ccne2, Ccs, Cela1, Chad, Chpt1, Cideb, Clcc1, Cldn22, Clec11a, Clrn3, Cmtm3, Cmtm8, Cnn1, Cnot6, Col9a1, Cpa1, Cpap,
Cpxm1, Crebzf, Crip1, CSHL1, Ctrl, Cysltr2, Cyth2, Dmbt1, Dnajb13, Dppa4, Ears2, Edaradd, Eddm3b, Egf, Elf4, Emilin2, Esrrb, Etaa1, Fam76b, Fars2, Fbxl7, Fbxo17, Fbxo32, Fgf15, Fndc8,
Folr2, Frg1, Frs3, Fshb, G3bp1, Galnt1, Gcsh, Gfap, Gfpt2, Ggct, Gin1, Glrx5, Gnat2, Gphb5, Gpn3, Gpr84, Gramd2b, Grap2, Gsta3, Gstm1, Gsx2, Gtf2e1, Gtse1, Hacd4, Haus4,
Hck, Hcrtr2, Heatr6, Higd1c, Hrh1, Hspg2, Hyal1, Il13ra1, Il17rc, Il4ra, Il6ra, Impa2, Impg1, Inhbb, Inhbc, Jak2, Kank4, Kcnh3, Kcnk18, Kcnmb2, Kctd5, KIAA0825, KIAA1324L, KIAA1614, Klf1,
Klf11, Klhl15, Klhl32, Klhl8, Klk10, Klk4, Klkb1, Kpna7, Krcc1, Krt40, Lair1, Lamb2, Letm2, Lif, Lig1, Lmbr1l, LOC102723899, Manea, Mapkap1, Masp2, Mb, Med31, Mfsd6l, Miox, Mmp3,
Mocs3, Mogat1, Mogat2, Morn3, Mospd3, Mpzl2, Msto1, Mtbp, Mtmr10, Myl12b, Nbeal2, Ncoa4, Ndst2, Nhlh1, Nlrp5, Nlrx1, Nod2, Myc, Nuf2, Oasl2, Ocm, Ooep, Opa3, Or51e1, Ostn,
Ovch2, Palb2, Panx3, Paox, Parp2, Pars2, Parvg, Pask, Pcbd2, Pcdhac1, Pdzd7, Per2, Pgr, Phox2a, Pikfyve, Pirb, Pla2g4a, Pld1, Plek2, Prodh2, Prr5, Prrx2, Prss42, Psapl1, Rab39a,
Rbbp8, Rbks, Rbm44, Rbm4b, Rbmx2, Rgs1, Rhoj, Riok1, Rnaseh2a, Rnf222, Rpp21, Rsu1, Rubcnl, Rwdd2b, Rybp, Ryk, Samd11, Scrt2, Sec16b, Sectm1b, Selp, Sema4b, Serping1, Shcbp1, Shh,
Shq1, Shroom1, Slamf1, Slc12a7, Slc16a4, Slc16a7, Slc17a2, Slc25a24, Slc30a10, Slc38a4, Slc4a1, Smpd2, Sord, Spats1, Spns3, Steap4, Stk11ip, Stk24, Sumo3, Sycn, Taf1d, Taok2, Tas2r146-ps1, TAS2R41, Tbx15,
Tchhl1, Thumpd1, Ticam1, Tjp3, Tktl2, Tlx2, Tm7sf2, Tmc6, Tmco4, Tmeff1, Tmem125, Tmem17, Tmem171, Tmem185b, Tmem190, Tmem38b, Tmprss11a, Tmprss11d, Tmt1b, Tnfaip2, Tnfaip8, Tnfrsf14, Tnfsf15, Tpbg, Trdn,
Trib3, Trim55, Trim8, Triobp, Trpm6, Tsfm, Ttbk1, Ttc23l, Ttc9c, Txnrd2, Ubqlnl, Ucp3, Upf2, Upk1b, Usp39, Usp42, Usp50, Vezf1, Vsig10l, Wdr55, Wee2, Wnt3a, Ybx2, Zcwpw1, Zfp263,
Zfp503

Down-regulated or lower (300):
Abca3, Acta1, Acvr1b, Adgrl3, Adrm1, Agbl5, Ahcyl1, Ajap1, Alg5, Alox15, Amn1, Ap4e1, Arhgap1, Arhgap27, Arrb2, Ate1, Atp4b, Atp6v0b, Atp6v1c1, Atp9a, B4galt3, Bex1, Bptf, Brwd1, Brwd3,
C11ORF74, C12ORF55, Cacna1g, Cacna2d1, Cacna2d4, Camk1, Camk2g, Capn10, Cbfa2t2, Ccdc138, Cct2, Cd200r1l, Cd47, Cdc27, Cdca8, Cdk12, Chat, Chchd4, Chd2, Chga, Chrna3, Cib4, Clip2, Cnbp, Colgalt1,
Copa, Cox7a2, Creld2, Cryzl1, Cse1l, Csnk1g1, Cth, Ctnna2, Cutc, Cyb5b, Cyp27b1, Dalrd3, Dbr1, Ddx5, Ddx50, Dlg2, Dlx3, Dmap1, Dnhd1, Dph2, Dpp10, Dusp11, E2f3, Efcab9, Eif4a1,
Eif4b, Ero1a, Etf1, Etv2, Fam114a2, Fam47c, Fam72a, Farp1, Fbxl14, Fbxl3, Fbxl5, Fbxo22, Fgf14, Fgfr3, Fgr, Fkbp6, Flywch2, Gabbr1, Gabrg2, Galnt6, Gbe1, Gcn1, Gdi1, Gfod2, Gigyf2,
Glipr1l2, Gnas, Golm2, Gpbp1, Gpld1, Gpm6a, Gpr55, Gramd4, Grik1, Gtf2i, Hdac2, Hectd4, Hes2, Hint3, Hmgn1, Hr, Idh3a, Il1rap, Il5ra, Il7r, Ilf3, Immt, Ip6k1, Itgae, Kansl3,
Kcne5, Kdm2a, Kif11, Kif24, Kif2b, Kif3a, Kifap3, Krt1, Lactb2, Lancl1, Lepr, Lhx9, Lingo3, Lman1, Lmo4, Lrrc4, Lrrn2, Luc7l2, Maea, Malt1, Man1b1, Man2b2, Man2c1, Mansc1, Map3k15,
Mapk8ip3, Mdh1, Med12l, Mefv, Mgat4a, Mmd, Msl1, Myl6, Napb, Ncdn, Ndrg4, Ndufb11, Ndufs1, Nktr, Nlgn1, Nop14, Nop58, Npas2, Nrm, Ntaq1, Ntm, Oprk1, Optc, Or1l8, Or1q1,
Orc2, Oxsr1, Pabpn1, Paf1, Pam, Pcdh10, Pcdh17, Pcdha4, Pcmtd2, Pcp4, Pcsk2, Pdxp, Peg3, Pgrmc1, Phf14, Pi4ka, Pisd, Plec, Plxnb3, Pnma8b, Pole, Pou3f2, Ppp1r11, Ppp1r3b, Ppt2,
Prag1, Psip1, Psmd4, Psme2, Ptges, Ptov1, Ptpn5, Ptpn9, Qpctl, Qsox2, Rab11b, Rab11fip4, Rab12, Rab3c, Rab9b, Rac3, Rad21, Ranbp9, Retreg3, Rev3l, Rilpl2, Rnf215, Rnf25, Rnft1, Rpf2,
Rpl21, Rpl7, Safb, Samd14, Saxo6, Scg5, Scml4, Sema4c, Serpinb8, Set, Setd1a, Sfrp5, Shisa7, Rfc1, Slc30a2, Slc39a7, Slc7a4, Smarca1, Snrnp40, Sorcs1, Sos1, Sp4, Spop, Srfbp1, Sri,
Srsf7, Stk25, Stk32b, Stox2, Sycp1, Syngr3, Synj1, Syt1, Tas2r131, Tcaf1, Tff1, Themis, Thrap3, Timp2, Tkt, Tmc8, Tmem131, Tmem86b, Tmprss11e, Tob1, Tox, Tpi1, Trappc6a, Trim35, Trim40,
Ttc3, Ttc5, Ttyh3, Tubb2b, Ubl3, Ucn, Usp10, Usp34, Vps37b, Wdr19, Rad51, Zbtb37, Zer1, Zfp207, Zfp467, Zfp523, Zfp830, Zfyve1, Zfyve27, Zmiz2, Zmym4, Zmym5, Zmym6, ZNF91, Zscan22

Set: Nucleus of the trapezoid body
